# Unspecified disorder of lipoid metabolism

Organism: Homo sapiens
Source: Enrichr library PheWeb 2019
Set type: genes mapped to variants associated with a trait
Resource: http://pheweb.sph.umich.edu/

Genes (10):
APOD, ARID1B, BRDT, CARMIL1, CFAP418, NFIB, NPPB, OTUD4, PARP11, ZFYVE28
